mmu-miR-382-3p
Mus musculus, RegNetwork

Targets (44):
- Adm (adrenomedullin)
- Arg1 (arginase, liver)
- Brinp3 (bone morphogenetic protein/retinoic acid inducible neural specific 3)
- Btrc (beta-transducin repeat containing protein)
- Calu (calumenin)
- Cdh9 (cadherin 9)
- Cfl2 (cofilin 2, muscle)
- Cul3 (cullin 3)
- Dag1 (dystroglycan 1)
- Dock7 (dedicator of cytokinesis 7)
- Eif4enif1 (eukaryotic translation initiation factor 4E nuclear import factor 1)
- Esrp1 (epithelial splicing regulatory protein 1)
- Fam184a (family with sequence similarity 184, member A)
- Foxb1 (forkhead box B1)
- Hand2 (heart and neural crest derivatives expressed 2)
- Hnrnpa2b1 (heterogeneous nuclear ribonucleoprotein A2/B1)
- Klhdc2 (kelch domain containing 2)
- Leng1 (leukocyte receptor cluster (LRC) member 1)
- Metap1 (methionyl aminopeptidase 1)
- Naa35 (N(alpha)-acetyltransferase 35, NatC auxiliary subunit)
- Patz1 (POZ (BTB) and AT hook containing zinc finger 1)
- Pdia5 (protein disulfide isomerase associated 5)
- Phf21a (PHD finger protein 21A)
- Pmepa1 (prostate transmembrane protein, androgen induced 1)
- Prkd1 (protein kinase D1)
- Ptprb (protein tyrosine phosphatase receptor type B)
- Rc3h1 (RING CCCH (C3H) domains 1)
- Resf1 (retroelement silencing factor 1)
- Rprd1a (regulation of nuclear pre-mRNA domain containing 1A)
- Sall4 (spalt like transcription factor 4)
- Sh3bp5 (SH3-domain binding protein 5 (BTK-associated))
- Slc39a11 (solute carrier family 39 (metal ion transporter), member 11)
- Snai2 (snail family zinc finger 2)
- Sox21 (SRY (sex determining region Y)-box 21)
- Sox5 (SRY (sex determining region Y)-box 5)
- Strn3 (striatin, calmodulin binding protein 3)
- Syt3 (synaptotagmin III)
- Tmpo (thymopoietin)
- Trak2 (trafficking protein, kinesin binding 2)
- Trim2 (tripartite motif-containing 2)
- Usp25 (ubiquitin specific peptidase 25)
- Wdr20 (WD repeat domain 20)
- Zik1 (zinc finger protein interacting with K protein 1)
- Zxdc (ZXD family zinc finger C)
